incipient
Homo sapiens, Harmonizome dataset GeneRIF Biological Term Annotations

Set type: biological term
Association: gene-biological term associations from literature-supported statements describing functions of genes
Measurement: association by literature curation

Genes (16):
APCS, APOE, APP, BCL2, CD40LG, GAP43, GNAS, HMGB1, KLK1, NPPB, PDCD1, POLI, PON1, RBP4, TOMM40, TP53
